Organism: Homo sapiens
Source: Rat Genome Database Pathway Ontology annotations
Evidence codes: EXP inferred from experiment; IEA electronic annotation

Genes annotated directly: EXP from SMPDB; IEA from KEGG (6):
ENPP1, PANK1, PPCDC, PPCS, COASY, VNN1

Genes annotated directly: IEA from KEGG (11):
AASDHPPT, DPYS, BCAT2, PANK4, PANK2, PANK3, UPB1, DPYD, BCAT1, ENPP3, VNN2

Pathway: pantothenic acid metabolic pathway
Those metabolic reactions involved in the synthesis, utilization and/or degradation of pantothenic acid or panthothenate, also known as vitamin B5 - a water-soluble vitamin. Vitamin B5 is the precursor to coenzyme A (CoA) which in turn, plays an essential role in fatty acids and pyruvate metabolism.
Identifier: PW:0000167
Parent terms: is a metabolic pathway of cofactors, vitamins, nutrients
